Gurrieri syndrome
Homo sapiens, Enrichr library Rare Diseases GeneRIF ARCHS4 Predictions

Set type: genes associated with a disease
Resource: https://www.ncbi.nlm.nih.gov/gene/about-generif

Genes (200):
SNCB GABBR1 SYT1 UNC5A GDI1 CAMK2B MAPK8IP2 CALM1 MAP3K10 GABRD IDS TPPP APBB1 LGI3 STX1B MCF2L RBFOX1 PITPNM3 KCNC1 PRRT1 SYNGR1 ATP1B2 CPNE6 IQSEC3 CA11
PNMA8B PHYHIP PPP2R2C SLC22A17 RBFOX3 CABP1 STMN3 AK5 ADAM11 ADGRB2 PACSIN1 SLC8A2 FAIM2 KCNC3 AGAP2 VSNL1 PPFIA4 SULT4A1 CLSTN3 STXBP1 RAB6B KCNT1 SYP LMTK3 KCNS1
GPRC5B GNAO1 DIRAS2 SLC6A7 PKD1 BSN NRGN PRRT2 TMEM151B GAS7 KIF1A ATP2B2 TUBB4A NPTX1 PIP5K1C CRTC1 KIF5A SCN4B NRXN2 CAMKK2 SPTBN4 DLG4 KCNJ9 KCNQ2 RIMS3
NYAP1 PPP3R1 FBXL16 CLIP3 NPTXR CBLN3 CPLX1 PAQR6 ARHGEF25 HPCAL4 PRKCE PRKCZ NDRG2 AIFM3 B3GAT1 MAPRE3 SLC17A7 DIRAS1 KCNA2 RASGRF1 CNTNAP1 FAM163B PHF24 HCN2 SYN1
SLC25A23 GRIN2C RUNDC3A PLEKHB1 TMOD2 SCN2B NXPH3 SLC6A1 MAP1A SYN2 SRCIN1 PTGDS CASKIN1 CEND1 SNPH CHN1 CBX7 KCNA1 DLGAP3 SV2B CPLX2 GALNT17 SLC6A17 CALM3 GRM4
JPH3 SCAMP5 ADORA1 OLFM1 UNC13A VAMP2 BRSK1 RAP1GAP KCNH3 RAPGEF5 CHD5 HAPLN4 RPH3A PDZD4 CAMTA2 EPB41L1 PALM DNAJB2 PRKAR1B DNM1 ABR NCDN TMEM59L CAMK2A MBP
CDK5R2 NFASC RAPGEF4 ADCY1 GABRA1 SEPTIN4 PCDHGC5 KNDC1 SCN1B FAM131B CALY RAB3A TEF MAPK8IP1 ASPNAT SLC12A5 GRIN1 NAPB MAPT ABCA2 HPCA SEPTIN5 SPTAN1 DLGAP1 SLC1A2
MAPK8IP3 DOCK3 NDRG4 CHRM1 DNAJC6 SNAP25 RP5-1187M17.10 LYNX1 KIAA0513 KIF3C CARNS1 AC255361.1 SNAP91 CADM3 KCNJ4 SYNPR NGEF APLP1 PSD MTURN NCS1 ATP2B3 ZBTB18 THRA TOM1L2
